Organism: Mus musculus
Source: Alliance of Genome Resources curated wild-type expression
Aspect: anatomical structure

Genes expressed here (17):
- Fgfr4 (fibroblast growth factor receptor 4): (TS20, immunohistochemistry) PMID:12644244
- Afdn (afadin, adherens junction formation factor): (TS21, immunohistochemistry) PMID:21769484
- Ntrk2 (neurotrophic tyrosine kinase, receptor, type 2): (TS28, RNA in situ) PMID:18760367
- Nectin3 (nectin cell adhesion molecule 3): (TS21, immunohistochemistry) PMID:21769484
- Fam3c (FAM3 metabolism regulating signaling molecule C): (TS28, immunohistochemistry) PMID:27256505
- Bace2 (beta-site APP-cleaving enzyme 2): (TS28, RNA in situ) PMID:11032903
- Trim71 (tripartite motif-containing 71): (TS20, knock-in reporter) PMID:25883935
- Gfap (glial fibrillary acidic protein): (TS28, immunohistochemistry) PMID:16817202
- Synm (synemin, intermediate filament protein): (TS28, immunohistochemistry) PMID:16817202
- Rnd3 (Rho family GTPase 3): (TS28, immunohistochemistry) PMID:23630292
- Fasl (Fas ligand): (TS20, immunohistochemistry) PMID:16652108
- Fgfr3 (fibroblast growth factor receptor 3): (TS23, immunohistochemistry) PMID:12644244; (TS20, immunohistochemistry) PMID:12644244; 1 more
- Fgfr2 (fibroblast growth factor receptor 2): (TS23, immunohistochemistry) PMID:12644244; (TS20, immunohistochemistry) PMID:12644244
- Notch1 (notch 1): (TS28, immunohistochemistry) PMID:23630292
- Cfap144 (cilia and flagella associated protein 144): (TS28, RNA in situ) PMID:30279523
- Prokr2 (prokineticin receptor 2): (TS28, RNA in situ) PMID:16537498
- Fgfr1 (fibroblast growth factor receptor 1): (TS20, immunohistochemistry) PMID:12644244

Further genes annotated to more specific terms (56):
Abca1, Abca2, Anks1, Aqp4, Atxn3, Ccdc88c, Cd24a, Cilk1, Ckap2l, Crnde, Crocc, Ctnnb1, Ctnnd2, Ddo, Dkk3, Dmd, Dmrta2, Dvl2, E2f4, Efhc1, Efna5, Elmo2, Elmo3, Fjx1, Foxj1,
Fzd3, Fzd6, Gas1, Gpr50, Lrp10, Lrrk2, Msi1, Msi2, Naa20, Naa25, Nes, Ntn1, Perl, Prom1, Rai1, Rara, Rarb, Rarg, S100b, Shroom2, Sirt1, Slc1a3, Slc2a4, Sparc, Sybu,
Tead1, Timp2, Tspyl2, Vegfa, Yap1, Zeb2

Structure: ventricle ependyma
Identifier: EMAPA:38175
Parent terms: is a brain ependyma; part of brain ventricle
Child terms with annotated genes: 3rd ventricle ependyma (16); 4th ventricle ependyma (15); lateral ventricle ependyma (46)
